Organism: Xenopus laevis
Source: Gene Ontology annotations
Aspect: molecular function
Evidence codes: IEA electronic annotation

Genes annotated directly (1):
- pipox.L: enables, IEA

GO term: sarcosine oxidase activity
Catalysis of the reaction: H2O + O2 + sarcosine = formaldehyde + glycine + H2O2.
Identifier: GO:0008115
Parent terms: is a oxidoreductase activity, acting on the CH-NH group of donors, oxygen as acceptor
